# Short stature microcephaly seizures deafness

Organism: Homo sapiens
Source: Enrichr library Rare Diseases AutoRIF ARCHS4 Predictions
Set type: genes associated with a disease
Resource: https://amp.pharm.mssm.edu/geneshot/

Genes (200):
AASDHPPT, AC010150.1, ADAMTS3, ADCYAP1R1, APOLD1, ARL6IP6, ATXN10, BBOX1, BCAN, BCHE, BEX3, BTF3L4, BZW1, C11orf58, C7orf25, CA14, CACYBP, CBX3, CBX5, CCER1, CDH2, CDO1, CETN3, CNIH1, CNN3,
COPS8, CREB1, CRISPLD1, DCLK1, DCLK2, DNAJA1, DNAJB4, DNAJC8, DOK5, DTX4, EEF1E1, EFCC1, EGLN1, EID1, EIF1AX, ENOPH1, ESF1, EXOC5, EXOSC8, EXTL2, FABP5, FABP7, FGFBP3, FIBIN, FZD3,
GCSH, GDPD2, GET1, GLULP3, GMNN, GPM6B, GTF2F2, H2AZ1, HACD3, HDAC2, HFM1, HMGB1, HMGCS1, HMGN3, HNRNPA1, HNRNPA1P66, HNRNPDL, HNRNPLL, HSP90AA1, HSPA8, HSPE1, HSPH1, ID4, IDI1, IL33R,
ILDR2, IRX2, JAM2, KCNN3, KIF1B, LDHB, LSM5, MACIR, MAD2L1, MAGED1, MAGED4B, MAP2, MATN1, MEGF10, METTL9, MID1, MIR9-1HG, MLF1, MLNR, MOB4, MRPL3, MRPL32, MRPL50, MSMO1, MYEF2,
NAE1, NDUFAF4, NFYB, NKAIN3, NKAIN4, NLGN4X, NPAS3, NTM, NTRK2, NUFIP1P1, NUP58, OBI1, PAICS, PAX3, PCDHGA10, PDPN, PFN2, PHF6, PHYHIPL, PIGF, PLRG1, POMP, PON2, POU3F2, PPP2CA,
PRIM2, PSAT1, PSMA2, PSMA4, PSMC6, PTCH1, PTGES3, PTN, QKI, RAD51AP1, RAN, RCN2, RFC3, RFX3, RFX4, RGMA, RO60, RP11-20I20.1, RP11-244E17.1, RP11-63P12.2, RP11-798K23.5, SALL1, SALL3, SCHIP1, SCN1A,
SCOC, SEMA5B, SEMA6A, SEPTIN11, SEPTIN2, SEPTIN7, SKP1, SLC1A3, SLC1A4, SLC30A9, SLITRK2, SMARCA5, SMC3, SMN2, SNCAIP, SNRPE, SNRPG, SOX2, SPAG11B, SPARCL1, SPCS2, SRP9, SRSF10, SSB, STARD3NL,
STRAP, SUB1, SUMO1, SUMO2, SYPL1, SYT11, TCF12, THAP1, TLCD5, TMEM200C, TMEM47, TMX1, TRIM9, TSPAN3, TTYH1, TUBB2B, UBE2D1, UBE2N, VANGL2, VBP1, YTHDF2, YWHAQ, ZNF22, ZNF677, ZNF92
